Organism: Mus musculus
Source: miEAA, TransmiR Transcription factors precursor

microRNAs (9):
mmu-mir-21a mmu-mir-3077 mmu-mir-466i mmu-mir-146a mmu-mir-155 mmu-mir-214 mmu-mir-101c mmu-mir-705 mmu-let-7a-1

microRNA set: Nfkb1
